regulation of phagocytosis
Gallus gallus, Gene Ontology annotations

Any process that modulates the frequency, rate or extent of phagocytosis, the process in which phagocytes engulf external particulate material.

Identifier: GO:0050764
Parent terms: is a regulation of endocytosis
Regulates: regulates phagocytosis
Child terms with annotated genes: negative regulation of phagocytosis (4); positive regulation of phagocytosis (26); regulation of phagocytosis, engulfment (6); regulation of apoptotic cell clearance (2)
Aspect: biological process
Evidence codes: IEA electronic annotation; ISS sequence or structural similarity

Genes annotated directly (1):
- SYK (spleen associated tyrosine kinase): involved in, ISS

Genes annotated directly: involved in, IEA (5):
- FGR (FGR proto-oncogene, Src family tyrosine kinase)
- ITGAV (integrin subunit alpha V)
- PTPRC (protein tyrosine phosphatase, receptor type C)
- LOC107049895 (LETM1 domain-containing protein 1-like)
- HCK (HCK proto-oncogene, Src family tyrosine kinase)

Further genes annotated to more specific terms (30):
- A0A8V0X8L8
- ADIPOQ (adiponectin, C1Q and collagen domain containing)
- AHSG (alpha 2-HS-glycoprotein)
- ANO6 (anoctamin 6)
- APOA1 (apolipoprotein AI)
- APPL2 (adaptor protein, phosphotyrosine interacting with PH domain and leucine zipper 2)
- CALR (calreticulin)
- CD47 (CD47 molecule)
- COLEC10 (collectin subfamily member 10)
- COLEC11 (collectin subfamily member 11)
- CYBA (cytochrome b-245 alpha chain)
- DOCK2 (dedicator of cytokinesis 2)
- GAS6 (growth arrest specific 6)
- IL15 (interleukin 15)
- IL2RB (interleukin 2 receptor subunit beta)
- LMAN2 (lectin, mannose binding 2)
- LYAR (Ly1 antibody reactive)
- MBL2 (mannose binding lectin 2)
- MERTK (MER proto-oncogene, tyrosine kinase)
- NCKAP1L (NCK associated protein 1 like)
- PLSCR1 (phospholipid scramblase 1)
- RAB31 (RAB31, member RAS oncogene family)
- RACK1 (receptor for activated C kinase 1)
- STAP1 (signal transducing adaptor family member 1)
- STAT3 (signal transducer and activator of transcription 3)
- SYT11 (synaptotagmin 11)
- TGM2 (transglutaminase 2)
- TREM2 (triggering receptor expressed on myeloid cells 2)
- TUB (tubby bipartite transcription factor)
- TULP1 (tubby like protein 1)
